Primary visual area, layer 6b
Mus musculus, Enrichr library Allen Brain Atlas

Set type: genes expressed above or below the brain average in a brain structure
Resource: http://www.brain-map.org/

Up-regulated or higher (301):
Acsl1, Actg2, Adam10, Adamts4, Adamts9, Adnp, Ak2, Akap3, Aqp2, Arfip2, Arhgap25, Arhgap26, Arid3b, Arl1, Arl4d, Arsk, Ash1l, Atf5, Atp1a1, Atp2a2, Atp8b2, Atp8b3, Atrip, B3galt1, B3galt2,
Bax, Bmal1, Bmp3, Bnip3l, C17ORF89, C3ORF14, C8ORF34, C9ORF16, Casz1, Cckbr, Ccn1, Ccn2, Cd34, Cd79b, Cdh18, Cdkn1a, Chmp4c, Chsy3, Clstn2, Cnot7, Col5a1, Col6a1, Cpxcr1, Ctnnb1, Cyrib,
Dennd5b, Dhh, Dkk3, Dlgap4, Dll4, Dnai2, Doc2a, Dpy19l1, Dpys, Dtwd1, Dusp3, E2f1, E2f8, Efhd2, Ei24, Eif2ak4, Ell2, Ephb6, Erf, Exosc4, Faf2, Fasn, Fbln2, Fbxl16, Fbxl5,
FCGR1A, Fem1b, Fgf1, Fhip1b, Flrt1, Fos, Fuca2, Gadd45b, Gale, Galnt9, Gata3, Gdf7, Ggn, Gng12, Gpa33, Gpank1, Gpcpd1, Gpd2, Gphb5, Gpi1, Gpr161, Gps2, Grip2, Grk3, Grm3,
Gxylt2, Hdgf, Hdhd5, Hdlbp, Helb, Hmgcr, Hoxa5, Hoxc10, Hoxd12, Hp1bp3, Hrh1, Hs3st2, Hsd17b12, Hsd17b6, Ier5, Igfbp4, Igsf21, Igsf9b, Il17ra, Il1f10, Il23a, Ints7, Irf5, Kcnk2, Kdm2a,
Khdrbs2, Khdrbs3, KIAA1107, Klf4, Klf9, Lemd2, Limch1, Lrrc19, Ly6e, Mall, Map3k5, Mapk10, Med12, Mef2d, Meis3, Mfsd2a, Mgam, Mical2, Midn, Mmp17, Mob3a, Mphosph6, Mtpn, Myl4, Myl6,
Ncald, Ndfip2, Ndst1, Nfix, Nme4, Arc, Nop53, Npas4, Nptx1, Nptx2, Nr3c1, Nr3c2, Nr4a1, Nr4a3, Nrarp, Nudt4, Opn1sw, Or13a1, Or2ag1, OR8H1, Osbpl10, Osbpl3, Oxct1, Pacs1, Pafah1b1,
Pak5, Papola, Pcdha10, Pcdha11, Pcdha12, Pde1a, Pde3b, Pdlim1, Per1, Per2, Pex11a, Phc1, Phf21b, Pip5k1a, Pip5k1c, Pitx3, Pkhd1l1, Pknox2, Plxna2, Plxna3, Pold3, Pop4, Popdc3, Ppid, Ppm1l,
Ppm1m, Ppp6r1, Ppt1, Pqbp1, Prcp, Prkag2, Prkcb, Prrg3, Cap1, Psd3, Ptbp1, Ptgs1, Ptk7, Ptpn1, Rab11fip4, Rab1a, Rab26, Rbbp4, Rbm18, Rell1, Rims2, Rnf24, Rnf43, Rock2, Rpgrip1,
Rprm, Rundc1, Rxfp1, Rxrg, Satb1, Satb2, Scg3, Sdk2, Sema3e, Sema3g, Septin9, Serinc2, Sh3bp5l, Shb, Slc14a2, Slc1a2, Slc25a11, Slc25a47, Slc31a2, Slc35b3, Slc35f1, Slc4a10, Slc60a1, Slc6a16, Slc8a1,
Soat2, Sox8, Spib, Spire1, Ssr2, Sstr4, Stk35, Stx11, Stx1a, Stx1b, Sumo2, Sun1, Sytl2, Taf9, Tanc2, Tatdn2, Tbc1d24, Tbr1, Tdrd1, Thbs4, Timm8b, Tjap1, Tlcd3b, Tle4, Tmem33,
Tnmd, Trhde, Trib1, Trim59, Usp2, Usp36, Vipr1, Vkorc1l1, Vps37b, Vps72, Wbp2, Wdr4, Wnt9a, Xab2, Xkr7, Ypel3, Ywhab, Zbtb17, Zbtb45, Zdhhc9, Zfp507, Zfp592, Zfyve1, Zmiz2, ZNF226,
Zranb3

Down-regulated or lower (300):
Abcc12 Abcg2 Abhd4 Actr5 Adam28 Adh7 Adhfe1 Adora3 Agrn Agtrap Ahcyl2 Akr1d1 Aldh16a1 Amdhd2 Angptl4 Ankfn1 Ankrd2 Apool Arhgap22 Arhgef40 Arrdc1 Art4 Asb14 Asb15 Atoh1
Atp11c Avpr2 Bbox1 Bet1 Birc5 Bmp2k Bmpr1b Bmx Brs3 C14ORF119 C16ORF54 C1ORF228 C3ORF30 C9ORF85 Cachd1 Card9 Catsper3 Ccdc34 Cd300lg Cd5l Cd69 Cdc50b Cdh17 Cep120 Cfh
Cftr Chrm5 Chtf18 Cideb Clec14a Clrn3 Col4a5 Col6a6 Col9a1 Coq7 Cp Creb3l1 Crebzf Crtap Ctxn2 Cxcl3 CXORF23 Cyb561d2 Cyp1b1 Cyp2e1 D2hgdh Dach2 Dck Dcp1b Decr1
Dennd2c Dlk1 Dnajb4 Dnajc1 Dock11 Dock7 Dsp Dtd1 Eaf2 Elmod2 Elof1 Emg1 Eno4 Enox2 Entpd2 Ephx3 Eri1 Exosc3 Fam169a Fastkd2 Fcrl5 Fhdc1 Fign Fmnl3 G6pdx
Gch1 Gemin4 Gja8 Gjb5 Gkap1 Gli1 Glo1 Glra1 Gpc5 Gpld1 Gpn3 Gpr149 Gpx2 Grb10 Grhl2 Gstm2 Ngb Gtse1 Has1 Hbp1 Hck Hcn3 Hephl1 Hmga1 Hmgcs2
Hnf4g Hook3 Hpcal1 Hsd17b2 Idh2 Ifit1 Igf2 Igfbp3 Il17rc Insl5 Isl1 Isoc1 Isyna1 Itih3 Itpkb Jkamp Kcng2 Kera Kif17 Klhl1 Leo1 Letmd1 Lgals8 Lmcd1 Lmod2
LOC101929469 Lrch1 Lrrc27 Lsm3 Lsm5 Macrod1 Ebf3 Masp2 Metrn Mettl21a Mgp Mia2 Mip Mmel1 Mmp15 Mmp9 Mogat1 Mospd1 Mpnd Mrpl19 Msl1 Myl9 Mylk Nalcn Nanog
Nanos3 NAT6 Nfkb2 Nodal Myc Notch4 Nrip2 Nsun4 Nsun6 Nubp2 Nutf2 Odad1 Ostc P2ry1 P2ry10 Panx3 Pappa2 Pcsk6 Pde3a Pde8a Pdgfrl Pdk4 Pebp4 Peg10 Pik3ap1
Pilra Pjvk Pla2g4c Plbd1 Plcd1 Plg Ppih Ppp1r27 Prdm6 Ptpn13 Rab39a Rbp1 Rec8 Relb Ret Rfx3 Rpp21 Rpp30 Rtkn2 Rtn4ip1 Samhd1 Scand1 Scpep1 Sdc4 Sdcbp2
SERHL2 Serpina5 Sfrp2 Sgpp1 She Slc16a9 Slc22a12 Slc25a24 Slc25a32 Slc35a3 Slc39a12 Slc6a12 Sned1 Sox13 Sparc Spast Spata18 Spdef Spmap2l Srd5a3 Srebf1 Srsf11 Stab1 Stk31 Styxl1
SULT1C3 Tafa4 Tapbp TAS2R16 TAS2R60 Tbc1d10c Tbxas1 Tcea3 Tektl1 Polk Tfpi Tgfbr2 Tigd3 Timm23 Timp3 Tmem106c Tmem121 Tmem168 Tmem176a Tmem207 Tmigd1 Tmprss11a Tmub1 Tnip3 Top3a
Trarg1 Trip11 Trp53i13 TSSK1B Ttc21a Ttf2 Tyw3 Ubl4a Ublcp1 Unc5cl Usp18 Vasp Vav1 Wdr55 Zbtb41 Zbtb49 Zdhhc19 Zfand2a Zfp217 Zfp503 Zfp518a Zfp521 Zmpste24 ZNF519 Zng1
